Disease: methylmalonic aciduria and homocystinuria type cblF
Species: Danio rerio
Database: Alliance of Genome Resources disease annotations
Description: A methylmalonic acidemia that is characterized by the accumulation of cobalamin in lysosomes which is then unable to synthesize the cofactors adenosylcobalamin (AdoCbl) and methylcobalamin (MeCbl) and that has material basis in homozygous or compound heterozygous mutation in the LMBRD1 gene on chromosome 6q13.
Identifier: DOID:0050717
Synonyms: cblF; cobalamin F deficiency; cobalamin F disease; defect in lysosomal release of cobalamin; MAHCF; Methylmalonic Acidemia and Homocystinuria, CblF Type
Parent terms: is a Methylmalonic Aciduria and Homocystinuria
Evidence codes: IEA electronic annotation

Associated genes (1):
- lmbrd1 (LMBR1 domain containing 1): implicated via orthology, IEA based on LMBRD1 (Hsa)
